microRNA: mmu-miR-130a
Species: Mus musculus
Database: miRecords validated targets

Validated targets (1):
- Zfpm2 (zinc finger protein, multitype 2): PMID 19582148
